FLC binding targets
Arabidopsis thaliana, Plant Cistrome DAP-seq (O'Malley et al. 2016)

Family: MADS
Product: K-box region and MADS-box transcription factor family protein
GEO sample: GSM1925399
Assay: DAP-seq on native, methylated leaf genomic DNA
Peaks: 481
Target rule: peak summit from 1,000 bp upstream to 200 bp downstream of the gene start

Genes with a peak near their start (105):
A/N-InvA, AGL33, AGL38, AP3, AT1G05450, AT1G07920, AT1G09550, AT1G10745, AT1G19110, AT1G22460, AT1G32600, AT1G50630, AT1G51538, AT1G56555, AT1G65140, AT1G65510, AT1G68600, AT1G74140, AT1G76810, AT1G76820, AT2G01023, AT2G02370, AT2G15500, AT2G16340, AT2G19460,
AT2G32295, AT2G35380, AT3G06440, AT3G15180, AT3G15290, AT3G26235, AT3G28460, AT3G33293, AT3G33494, AT3G41979, AT3G44810, AT3G49130, AT3G54310, AT3G55570, AT3G57680, AT3G60790, AT3G61117, AT3G62820, AT4G02480, AT4G11930, AT4G14720, AT4G14930, AT4G17740, AT4G18596, AT4G19925,
AT4G22830, AT4G33490, AT4G35837, AT4G35840, AT4G38010, AT4G38401, AT4G38410, AT5G03285, AT5G06060, AT5G14110, AT5G24840, AT5G41950, AT5G42570, AT5G45590, AT5G47690, AT5G50090, AT5G57970, AT5G58110, ATCSLB05, BAG1, bZIP75, CA2, CALS1, CAM9, CCR1,
CEG, DEG3, DJ1A, EDA2, EXLA2, FASS, FBH4, FER, GAMMA CAL2, GAS41, LBD7, MYB14, PAN, PAP85, PMAT1, PP2-A8, PRMT6, PRPS20, PSAT1, RAB8, RAD23C, RHD4, RLP55, SDH2-1, SIGC,
TAP38, TRX-M4, UMAMIT6, WIP1, WRI1
